microRNA set: RPL26
Species: Homo sapiens
Database: miEAA, miRTarBase mature

microRNAs (8):
hsa-miR-100-5p, hsa-miR-18a-3p, hsa-miR-193b-3p, hsa-miR-25-3p, hsa-miR-342-3p, hsa-miR-423-3p, hsa-miR-652-3p, hsa-miR-935
